# lipid modification

Organism: Saccharomyces cerevisiae S288C
Source: Gene Ontology annotations
Aspect: biological process
Evidence codes: IBA biological aspect of ancestor

The covalent alteration of one or more fatty acids in a lipid, resulting in a change in the properties of the lipid.

Genes annotated directly (1):
- ALE1 (lysophospholipid acyltransferase): involved in, IBA

Further genes annotated to more specific terms (36):
AIM45 ANT1 BIO1 CIR1 DCI1 DPP1 ECI1 FAA1 FAA2 FAA3 FAA4 FAT1 FIG4 FOX2 IDP3 INM1 INM2 INP51 INP52 INP53 INP54 LCB3 LPP1 MDH3 MET22
MPO1 POT1 POX1 PXA1 PXA2 PXP1 SAC1 TES1 YJR154W YMR1 YSR3

Identifier: GO:0030258
Parent terms: is a lipid metabolic process
Child terms with annotated genes: lipid oxidation (22); phospholipid dephosphorylation (14)
